GO term: phosphodiesterase I activity
Species: Pseudomonas aeruginosa PAO1
Database: Gene Ontology annotations
Description: Catalysis of the sequential hydrolytic removal of 5'-nucleotides from the 3'-hydroxy termini of 3'-hydroxy-terminated oligonucleotides.
Identifier: GO:0004528
Parent terms: is a exonuclease activity; is a phosphoric diester hydrolase activity
Aspect: molecular function
Evidence codes: EXP inferred from experiment; IEA electronic annotation

Genes annotated directly (1):
- PA1865 (Fanconi-associated nuclease): enables, EXP PMID:24981866; EXP PMID:25319828; IEA
